Drug targets in DrugBank (Homo sapiens), drug, status and target genes

(2R)-3-{[(BENZYLAMINO)CARBONYL]AMINO}-2-HYDROXYPROPANOIC ACID (experimental): CELA1
(2S,3S)-3-FORMYL-2-({[(4-METHYLPHENYL)SULFONYL]AMINO}METHYL)PENTANOIC ACID (experimental): CELA1
(2S,3S)-3-FORMYL-2-({[(4-NITROPHENYL)SULFONYL]AMINO}METHYL)PENTANOIC ACID (experimental): CELA1
(3R)-3-ethyl-N-[(4-methylphenyl)sulfonyl]-L-aspartic acid (experimental): CELA1
(TERT-BUTYLOXYCARBONYL)-ALANYL-AMINO ETHYL-FORMAMIDE (experimental): CELA1
2-[5-Methanesulfonylamino-2-(4-Aminophenyl)-6-Oxo-1,6-Dihydro-1-Pyrimidinyl]-N-(3,3,3-Trifluoro-1-Isopropyl-2-Oxopropyl)Acetamide (experimental): CELA1
3-[[(METHYLAMINO)SULFONYL]AMINO]-2-OXO-6-PHENYL-N-[3,3,3-TRIFLUORO-1-(1-METHYLETHYL)-2-OXOPHENYL]-1(2H)-PYRIDINE ACETAMIDE (experimental): CELA1
Cumidine (experimental): CELA1
Erdosteine (approved): CELA1
METHYL(2-ACETOXY-2-(2-CARBOXY-4-AMINO-PHENYL))ACETATE (experimental): CELA1
N-[2-(1-Formyl-2-Methyl-Propyl)-1-(4-Piperidin-1-Yl-but-2-Enoyl)-Pyrrolidin-3-Yl]-Methanesulfonamide (experimental): CELA1
N-{4-[(Carboxymethyl)carbamoyl]benzoyl}-L-valyl-N-[(3S)-1,1,1-trifluoro-4-methyl-2-oxo-3-pentanyl]-L-prolinamide (experimental): CELA1
N-{[(2-Methyl-2-propanyl)oxy]carbonyl}-L-alanyl-L-alaninamide (experimental): CELA1
[1-(3-CHLORO-2-FORMYL-PHENYLCARBAMOYL)-2-METHYL-PROPYL]-CARBAMIC ACID TERT-BUTYL ESTER (experimental): CELA1
2-(2-HYDROXY-CYCLOPENTYL)-PENT-4-ENAL (experimental): CELA2A
GSK-923295 (status not stated): CENPE
(1R)-1,2,2-trimethylpropyl (R)-methylphosphinate (experimental): CES1, PAFAH1B3, PLA2G7
(1S,7S,8S,8AR)-1,2,3,7,8,8A-HEXAHYDRO-7-METHYL-8-[2-[(2R,4R)-TETRAHYDRO-4-HY DROXY-6-OXO-2H-PYRAN-2-YL]ETHYL]-1-NAPHTHALENOL (experimental): CES1
4-Piperidino-Piperidine (experimental): CES1
Avasimibe (status not stated): CES1
Benzoin (approved, experimental): CES1
Cyclandelate (approved): CES1, CACNA2D1
Hydroxy-Phenyl-Acetic Acid 8-Methyl-8-Aza-Bicyclo[3.2.1]Oct-3-Yl Ester (experimental): CES1
N-Methylnaloxonium (experimental): CES1
N-acetyl-alpha-neuraminic acid (experimental): CES1, AZGP1, SIGLEC1, MBL2, REG1A, SELE, SELP
Pactimibe (status not stated): CES1
Probucol (approved): CES1, ABCA1
Tacrine (approved, withdrawn): CES1, ACHE, BCHE
Thenoyltrifluoroacetone (experimental): CES1, SDHA
1,1,1-TRIFLUORO-3-(OCTYLTHIO)ACETONE (experimental): CES1P1, CES1
Anacetrapib (status not stated): CETP
Dalcetrapib (status not stated): CETP
Evacetrapib (status not stated): CETP
Obicetrapib (status not stated): CETP
Torcetrapib (status not stated): CETP
4-guanidinobenzoic acid (experimental): CFB
Iptacopan (approved): CFB
MLN2222 (status not stated): CFB
2-Aminobenzyl alcohol (experimental): CFD
Danicopan (approved): CFD
